Organism: Mus musculus
Source: CellMarker 2.0
Tissue: Peripheral blood
Condition: normal

Marker genes (3):
- Fcgr3 (Fc receptor, IgG, low affinity III): reported as CD16; experiment (PMID 34106206)
- Cd14 (CD14 antigen): experiment (PMID 34106206)
- CD14+SSChi: experiment (PMID 34106206)

Cell type: Monocyte, Peripheral blood
Cell Ontology: CL:0000576
Papers: VISTA is an activating receptor in human monocytes. The Journal of experimental medicine 2021 (PMID 34106206)
